Organism: Homo sapiens
Source: Harmonizome dataset HMDB Metabolites of Enzymes
Set type: metabolite
Association: protein-metabolite associations by manual literature curation
Measurement: association by literature curation

Genes (34):
CETP LIPE PNPLA4 MOGAT2 DGAT2 APOE PNLIP LIPC PLB1 CEL SLC27A1 PNPLA3 MTTP DGAT1 PNLIPRP2 APOA4 CES1 MOGAT1 APOA1 PNLIPRP1 CD36 LIPF P4HB CPT1A CPT2
LIPA LIPG MGLL APOA5 APOC3 LPL CPT1B MOGAT3 APOB

Set: TG(24:1(15Z)/24:0/20:3n6)
Link: http://www.hmdb.ca/metabolites/HMDB52017
